Organism: Homo sapiens
Source: MSigDB 2026.2.Hs, GO biological process

Members (17):
- NEDD9 (neural precursor cell expressed, developmentally down-regulated 9)
- CCL7 (C-C motif chemokine ligand 7)
- ADAM10 (ADAM metallopeptidase domain 10)
- CCL21 (C-C motif chemokine ligand 21)
- WNT5A (Wnt family member 5A)
- WNK1 (WNK lysine deficient protein kinase 1)
- ADAM17 (ADAM metallopeptidase domain 17)
- S100A7 (S100 calcium binding protein A7)
- CXCL13 (C-X-C motif chemokine ligand 13)
- CCL4 (C-C motif chemokine ligand 4)
- CCR2 (C-C motif chemokine receptor 2)
- CCL5 (C-C motif chemokine ligand 5)
- OXSR1 (oxidative stress responsive kinase 1)
- XCL1 (X-C motif chemokine ligand 1)
- CCL3 (C-C motif chemokine ligand 3)
- STK39 (serine/threonine kinase 39)
- PTK2B (protein tyrosine kinase 2 beta)

Set: GOBP_POSITIVE_REGULATION_OF_LYMPHOCYTE_CHEMOTAXIS
positive regulation of lymphocyte chemotaxis
Exact source: GO:0140131
